# sterol metabolic process

Organism: Sus scrofa
Source: Gene Ontology annotations
Aspect: biological process
Evidence codes: IEA electronic annotation

The chemical reactions and pathways involving sterols, steroids with one or more hydroxyl groups and a hydrocarbon side-chain in the molecule.

Genes annotated directly: involved in, IEA (7):
- GBA1 (glucosylceramidase beta 1)
- CYP7A1 (cytochrome P450 family 7 subfamily A member 1)
- EBPL (EBP like)
- ARV1 (ARV1 homolog, fatty acid homeostasis modulator)
- MVK (mevalonate kinase)
- EBP (EBP cholestenol delta-isomerase)
- LOC100623616 (arylacetamide deacetylase)

Further genes annotated to more specific terms (52):
- INSIG2 (insulin induced gene 2)
- SREBF1 (sterol regulatory element binding transcription factor 1)
- LSS (lanosterol synthase)
- FDFT1 (farnesyl-diphosphate farnesyltransferase 1)
- DHCR24 (24-dehydrocholesterol reductase)
- HMGCR (3-hydroxy-3-methylglutaryl-CoA reductase)
- LIPE (lipase E, hormone sensitive type)
- CYP11B1
- CYP46A1 (cytochrome P450 family 46 subfamily A member 1)
- CES1 (carboxylesterase 1)
- TM7SF2 (transmembrane 7 superfamily member 2)
- PMVK (phosphomevalonate kinase)
- INSIG1 (insulin induced gene 1)
- STAR (steroidogenic acute regulatory protein)
- FDXR (ferredoxin reductase)
- FDX1 (ferredoxin 1)
- MVD (mevalonate diphosphate decarboxylase)
- PIP4P1 (phosphatidylinositol-4,5-bisphosphate 4-phosphatase 1)
- ERLIN2 (ER lipid raft associated 2)
- HMGCS1 (3-hydroxy-3-methylglutaryl-CoA synthase 1)
- ANGPTL3 (angiopoietin like 3)
- ABCA1 (ATP binding cassette subfamily A member 1)
- HSD17B7 (hydroxysteroid 17-beta dehydrogenase 7)
- APOB (apolipoprotein B)
- MSMO1 (methylsterol monooxygenase 1)
- LCAT (lecithin-cholesterol acyltransferase)
- FDPS (farnesyl diphosphate synthase)
- CLN6 (CLN6 transmembrane ER protein)
- CYP27A1 (cytochrome P450 family 27 subfamily A member 1)
- NSDHL (NAD(P) dependent 3-beta-hydroxysteroid dehydrogenase NSDHL)
- CLN8 (CLN8 transmembrane ER and ERGIC protein)
- CH25H (cholesterol 25-hydroxylase)
- SQLE (squalene epoxidase)
- SCAP (SREBF chaperone)
- TSKU (tsukushi, small leucine rich proteoglycan)
- DHCR7 (7-dehydrocholesterol reductase)
- ABCA5 (ATP binding cassette subfamily A member 5)
- APOA5 (apolipoprotein A5)
- SC5D (sterol-C5-desaturase)
- ABCG1 (ATP binding cassette subfamily G member 1)
- SULT2B1 (sulfotransferase family 2B member 1)
- LBR (lamin B receptor)
- SOAT2 (sterol O-acyltransferase 2)
- SOAT1 (sterol O-acyltransferase 1)
- FAXDC2 (fatty acid hydroxylase domain containing 2)
- LOC100625049 (isopentenyl-diphosphate Delta-isomerase 1)
- GBA2 (glucosylceramidase beta 2)
- APOA1 (apolipoprotein A1)
- CYP11A1 (cytochrome P450 family 11 subfamily A member 1)
- AKR1D1 (aldo-keto reductase family 1 member D1)
- APOA4 (apolipoprotein A4)
- APOE (apolipoprotein E)

Identifier: GO:0016125
Synonyms: sterol metabolism
Parent terms: is a steroid metabolic process
Child terms with annotated genes: cholesterol metabolic process (55); sterol biosynthetic process (23); sterol catabolic process (4); zymosterol metabolic process (9)
